Organism: Aspergillus nidulans FGSC A4
Source: Gene Ontology annotations
Aspect: biological process
Evidence codes: IEA electronic annotation

Genes annotated directly (2):
- ANIA_10194 (ATP-dependent RNA helicase BRR2): involved in, IEA
- prp8 (U4/U6-U5 snRNP complex subunit PRP8): involved in, IEA

Further genes annotated to more specific terms (5):
ANIA_00632, ANIA_04721, ANIA_08001, isy1, syf1

GO term: spliceosomal conformational changes to generate catalytic conformation
Structural rearrangements of the spliceosome complex, containing RNA to be spliced, to generate a catalytic conformation.
Identifier: GO:0000393
Parent terms: is a protein-RNA complex assembly; part of mRNA splicing, via spliceosome
Child terms with annotated genes: generation of catalytic spliceosome for first transesterification step (2); generation of catalytic spliceosome for second transesterification step (4); spliceosome conformational change to release U4 (or U4atac) and U1 (or U11) (1)
